Organism: Mus musculus
Source: miEAA, GO Annotations indirect mature

microRNAs (2):
- mmu-miR-155-5p
- mmu-miR-181a-5p

microRNA set: cardiac muscle tissue growth involved in heart morphogenesis (GO:0003245)
